Organism: Xenopus tropicalis
Source: Alliance of Genome Resources disease annotations
Evidence codes: IEA electronic annotation

Associated genes (2):
- LOC100495470 (mucin-5AC): implicated via orthology, IEA based on MUC5B (Hsa)
- sftpa (surfactant, pulmonary-associated protein A): implicated via orthology, IEA based on SFTPA2 (Hsa)

Disease: interstitial lung disease 2
An interstitial lung disease pulmonary fibrosis that is characterized by scarring of the lung and that has material basis in heterozygous mutation in the SFTPA2 gene on chromosome 10q22.
Identifier: DOID:0060971
Synonyms: ILD2
Parent terms: is a autosomal dominant disease; is a interstitial lung disease
